Organism: Macaca mulatta
Source: Gene Ontology annotations
Aspect: molecular function
Evidence codes: IEA electronic annotation

Genes annotated directly (2):
- SLC36A4 (solute carrier family 36 member 4): enables, IEA
- SLC7A5 (solute carrier family 7 member 5): enables, IEA

GO term: L-tryptophan transmembrane transporter activity
Enables the transfer of L-tryptophan from one side of a membrane to the other. Tryptophan is 2-amino-3-(1H-indol-3-yl)propanoic acid.
Identifier: GO:0015196
Synonyms: L-tryptophan permease activity
Parent terms: is a aromatic amino acid transmembrane transporter activity; is a L-amino acid transmembrane transporter activity
